Organism: Homo sapiens
Source: Enrichr library Rummagene signatures
Set type: gene sets mined from supplementary tables of open-access papers
Resource: https://rummagene.com/

Labelled down (33):
- BCL11A (BCL11 transcription factor A)
- E2F3 (E2F transcription factor 3)
- EGR1 (early growth response 1)
- FOXG1 (forkhead box G1)
- HMG20A (high mobility group 20A)
- JMJD1C (jumonji domain containing 1C)
- MAX (MYC associated transcriptional regulator X)
- MZF1 (myeloid zinc finger 1)
- NFE2L2 (NFE2 like bZIP transcription factor 2)
- NKX2-1 (NK2 homeobox 1)
- POU2F2 (POU class 2 homeobox 2)
- STAT4 (signal transducer and activator of transcription 4)
- TAF1 (TATA-box binding protein associated factor 1)
- TAF1L (TATA-box binding protein associated factor 1 like)
- TP53 (tumor protein p53)
- ZKSCAN1 (zinc finger with KRAB and SCAN domains 1)
- ZNF117 (zinc finger protein 117)
- ZNF280D (zinc finger protein 280D)
- ZNF490 (zinc finger protein 490)
- ZNF595 (zinc finger protein 595)
- ZNF667 (zinc finger protein 667)
- ZNF708 (zinc finger protein 708)
- ZNF716 (zinc finger protein 716)
- ZNF718 (zinc finger protein 718)
- ZNF726 (zinc finger protein 726)
- ZNF728 (zinc finger protein 728)
- ZNF732 (zinc finger protein 732)
- ZNF90 (zinc finger protein 90)
- ZSCAN5A (zinc finger and SCAN domain containing 5A)
- ZSCAN5B (zinc finger and SCAN domain containing 5B)
- ZSCAN5C (zinc finger and SCAN domain containing 5C)
- ZSCAN5DP (zinc finger and SCAN domain containing 5D pseudogene)
- ZXDC (ZXD family zinc finger C)

Gene set: PMC8554124-DataSheet9.XLSX-Top 20 down-TF
Study: PMC8554124
